microRNA set: GO0051645 golgi localization
Species: Mus musculus
Database: miEAA, miRWalk GO mature

microRNAs (5):
- mmu-miR-425-5p
- mmu-miR-26a-5p
- mmu-miR-181a-5p
- mmu-miR-15a-5p
- mmu-miR-758-3p
